synapse assembly (GO:0007416)
Danio rerio, FishEnrichr library GO Biological Process GeneRIF Predicted zscore

Set type: genes predicted for the term from their co-expression with genes already linked to it

Genes (76):
ajuba arxa ascl1b atp2a1 boc cad carm1 cdh2 chrnd col18a1a col2a1b col4a6 cyp2aa9 dag1 dbx1b dcaf7 dld egfl6 en2a epha4a evx2 ewsr1a fbn3 fgfr2 fras1
frem1b frem2a frem3 fus gbx2 gli1 gli2a gli2b greb1 hoxb1a hoxb4a hoxd4a igf2bp1 isl2a kdm1a lama1 lamb1a mab21l1 mdka meis1b meis3 neurog1 nfe2l2b ngs nkx6-1
nkx6-2 notch3 nr2f1a nr2f2 paics prpf8 rapsn sae1 scrib shox six3b slc6a5 slc6a9 smarca4a smarcc1a smo smyhc1 sp9 sptan1 tfap2a tnnt2c tnnt3a top2b vangl2 vsx2
zbtb16a
